Organism: Mus musculus
Source: CellMarker 2.0
Tissue: Mesoderm
Condition: normal

Marker genes (3):
- Foxc2 (forkhead box C2): experiment (PMID 32561646)
- Meox1 (mesenchyme homeobox 1): experiment (PMID 32561646)
- Tcf15 (transcription factor 15): experiment (PMID 32561646)

Cell type: Somite cell, Mesoderm
Papers: Hedgehog–FGF signaling axis patterns anterior mesoderm during gastrulation. Proceedings of the National Academy of Sciences of the United States of America 2020 (PMID 32561646)
